Organism: Homo sapiens
Source: Probes & Drugs

Targets (7):
- AURKB (aurora kinase B): biochemical pActivity 6.65; cellular pActivity 5.85
- CSF1R (colony stimulating factor 1 receptor): inhibitor; biochemical pActivity 9.28; cellular pActivity 7.84
- DDR1 (discoidin domain receptor tyrosine kinase 1): biochemical pActivity 7.22
- FLT3 (fms related receptor tyrosine kinase 3): biochemical pActivity 7.19
- KIT (KIT proto-oncogene, receptor tyrosine kinase): inhibitor; biochemical pActivity 8.96
- PDGFRA (platelet derived growth factor receptor alpha): inhibitor; biochemical pActivity 7.28
- PDGFRB (platelet derived growth factor receptor beta): inhibitor; biochemical pActivity 7.5

Compound: BPR1R024
